Gene list: PMC5596937-12885 2017 3628 MOESM1 ESM.xls-Cancer Vs Normal up-Unnamed 22
Species: Homo sapiens
Database: Enrichr library Rummagene signatures
Study: PMC5596937
Set type: gene sets mined from supplementary tables of open-access papers
Resource: https://rummagene.com/

Labelled up (554):
A2M, ABCB7, ABCG1, ABHD17A, ABHD2, ABTB2, ACP5, ACRBP, ACSM4, ACTR1A, ADNP2, ADORA3, AGTRAP, AHSP, AIF1, AKAP7, AKT2, ALG1, ALG1L2, AMN, AMPD1, AMT, ANAPC5, ANXA6, AOX1,
APEH, APEX2, APLP2, APOBEC3B, APOBEC3D, APOBEC3F, APOBEC3G, APOBEC3H, APOL1, APOL2, APOL3, APOL4, ARHGAP30, ARHGEF15, ARHGEF6, ARL6IP5, ARMC9, ARNT, ATG4B, ATP1B4, ATP5MC2, ATP6V1B2, BACE2, BANP, BCAP31,
BCL2L11, BCL7C, BLTP2, BMERB1, BMPR1A, BRAP, BRWD1, C1QA, C1QC, C1QTNF9, C1QTNF9B, C1R, C1S, C2, C4A, C4B, C4B_2, CA11, CA3, CADPS, CAMK1D, CAMP, CAMTA2, CARHSP1, CAST,
CATSPERE, CCDC92, CCL18, CCL28, CCL3, CCL3L1, CCL3L3, CCL4, CCL4L1, CCL4L2, CCNDBP1, CCNJL, CD59, CD82, CD9, CD99, CDH23, CDK10, CDK9, CDKN2C, CEPT1, CFAP107, CHRM4, CIAO3, CIB2,
CIRBP, CLEC1A, CLEC4A, CLEC7A, CNRIP1, COG4, COLGALT1, COPS8, CPZ, CR1, CR1L, CRTAP, CRTC1, CRYBB2, CTCF, CTDNEP1, CTDP1, CTDSP2, CTF1, CTNND1, CTSA, CTSB, CTSH, CTSL, CTSS,
CTSV, CYB5R3, CYP27A1, CYP2A13, CYP2A6, CYP2A7, DCAF12, DCAF5, DCTN4, DDA1, DDIT4, DEFA5, DENND2B, DHRS3, DHX40, DHX58, DIPK2A, DLST, ECM2, EDA, EEF1A1, EEF1A1P5, EEF1D, EEF2, EFEMP1,
EFNB1, EFNB2, EGR1, EHBP1, EHMT1, EIF3G, EPO, EPS15L1, ERG, ERGIC3, ERH, ERMARD, FABP3, FAM156A, FAM156B, FAM171A1, FAM174B, FBXL5, FBXW11, FGD5, FGFR1, FGGY, FHL2, FHOD1, FKBP15,
FKBP5, FMR1, FN1, FOLR2, FOLR3, FRMD4B, FUT8, FUZ, FZD8, GABRA1, GADD45G, GAL, GALC, GALNT11, GALNT18, GANC, GBA1, GDI1, GDI2, GGA2, GHRHR, GIMAP5, GLB1, GLG1, GLT1D1,
GLUL, GMPR2, GNB4, GP5, GP9, GRIK1, GSTM1, GSTM2, GSTM4, GSTM5, GTF2I, GTF2IRD2, GTF2IRD2B, GUCY1A1, GUK1, GYPA, GYPB, GYPE, H4C1, H4C11, H4C12, H4C13, H4C14, H4C15, H4C16,
H4C2, H4C3, H4C4, H4C5, H4C6, H4C8, H4C9, HACL2, HAS3, HAUS4, HAVCR2, HBB, HBD, HBE1, HDAC8, HERC4, HHAT, HPRT1, HSD17B14, HYAL1, ICAM1, IDH2, IFNA1, IFNA10, IFNA13,
IFNA14, IFNA16, IFNA17, IFNA2, IFNA21, IFNA4, IFNA5, IFNA6, IFNA7, IFNA8, IGFBP2, IL10, ING4, INSR, INTS11, INTS9, IPCEF1, IQSEC3, ISLR, ITFG2, ITIH1, ITIH3, JAG1, JAK1, JPH2,
KDM5D, KIAA1191, KLF15, KLHDC3, KMT2C, KNDC1, KRTAP5-10, KRTAP5-2, KRTAP5-4, KRTAP5-7, KRTAP5-8, KRTCAP3, KXD1, LAMP1, LDB2, LEPROTL1, LGMN, LIPA, LMO2, LOXL3, LPAR5, LRRC57, LURAP1, LY6H, LYRM9,
MADD, MAPK11, MAX, MCOLN1, MDGA2, MDP1, MED16, MEIOB, MEST, METTL24, MIF4GD, MMP14, MMS19, MORC3, MPO, MPP1, MRC1, MS4A4A, MS4A4E, MS4A6A, MS4A6E, MSR1, MSS51, MUL1, MYCT1,
MYD88, MYO1F, NAGA, NAPA, NCF2, NCKAP1L, NCLN, NCSTN, NEK9, NFE2L1, NHEJ1, NID2, NLRC4, NOMO1, NOMO2, NOMO3, NONO, NOP53, NPAS3, NPL, NPR1, NR1H3, NRBP2, NRGN, NRN1,
NTAN1, NUAK1, OGFR, OLFML1, OSCP1, P4HA1, PARP2, PATZ1, PCDH12, PCDHA2, PCDHGA12, PCDHGC3, PDE4DIP, PDPN, PEX14, PF4, PF4V1, PGM2L1, PHC1, PHLDB3, PIK3AP1, PIM1, PKD1, PLA2G4C, PMEL,
PML, POMT1, POSTN, PPBP, PPFIBP1, PPP1CA, PPP5C, PPT1, PRB1, PRB2, PRB3, PRB4, PRCP, PRDM2, PREB, PREX1, PRH1, PRH2, PRKAG1, PRKX, PRKY, PRMT2, PRORP, PROZ, PRPF6,
PRSS37, PSAP, PSEN2, PSMD5, PTGR2, PTPN12, QRICH2, RAB34, RABAC1, RALGPS1, RANBP2, RASSF5, RET, RETREG1, RFTN1, RHOBTB1, RIN3, RNF212, RNF4, RNPEPL1, ROPN1L, RPL13, RPL3, RPS29, RTF1,
RTN2, RTP4, RUFY3, SAA1, SAA2, SBNO2, SCAND1, SCGB3A1, SCIMP, SCN1B, SEC23B, SEMA6D, SEPTIN4, SERPINF2, SH2D4A, SIGLEC14, SIGLEC5, SIK3, SLC20A2, SLC25A45, SLC27A1, SLC30A6, SLC31A2, SLC35E2A, SLC35E2B,
SLC45A3, SMAP2, SMPDL3B, SMU1, SNAI2, SNAP23, SNX10, SNX19, SPAG11A, SPAG11B, SPATA20, SPATA6, SPG21, SPRN, SPSB3, SRPRA, SSR4, ST3GAL3, STAT4, STOM, STX16, STX2, SULF1, SVIL, SYBU,
SYCE1L, SYMPK, SYNGAP1, TAB1, TBC1D1, TBC1D2, TBXAS1, TCEAL8, TCTN3, TEK, TEX35, TGFBR3, TGM2, THEMIS2, THTPA, TIAM1, TIE1, TLN1, TLR5, TMEM106A, TMEM214, TMEM229B, TMEM255B, TMEM39B, TMEM86A,
TMEM98, TMUB2, TNFSF13, TNFSF14, TNIP1, TOR1AIP1, TPP1, TRIB2, TSPAN4, TSPAN9, TTC32, TTLL1, TXNDC5, TXNIP, TYK2, UBAP1, UBQLNL, UBTD1, UBXN6, UROD, USH2A, USP11, USP37, VAC14, VASH1,
VCAM1, VGLL4, VPS26C, VPS35L, VSIG4, VSTM4, WBP2, WDFY3, WDR11, WDR27, WIPI2, WWOX, XPNPEP1, ZBTB43, ZDHHC4, ZFP1, ZFP90, ZFYVE28, ZKSCAN7, ZNF18, ZNF280D, ZNF362, ZNF423, ZNF852, ZNRF1,
ZSCAN5A, ZSCAN5B, ZSCAN5C, ZSCAN5DP
